POU3F3 (POU class 3 homeobox 3)
Homo sapiens, ChEA3 tissue library, brain

Content: genes co-expressed with the factor in samples of this tissue

Co-expressed genes (300):
NOTCH1, DCHS1, DCLK2, SEMA5B, TTYH3, DDR1, PTPRS, FOXG1, RGMA, NES, CACNG4, DPYSL5, MN1, LRIG1, MIR9-1HG, KIF21B, WSCD1, CDH4, B4GALNT4, CNTFR, CELSR2, TSPAN11, DLX1, AFDN, FAT4,
APC2, KLHDC8A, TNRC18, EXTL3, ID4, DPYSL3, SDC3, ARHGAP33, MAGED4B, VANGL2, GPSM1, AUTS2, NEO1, SBK1, MARCKSL1, SALL1, PLCG1, SOX2, ZMIZ1, VASH1, MAGI1, TUBB2B, FADS2, FAM181B, FABP7,
ROBO1, QKI, LLGL1, MRC2, SOX9, LHX2, GOLGA2P7, GNG2, MLC1, MAGED4, INPPL1, EFNA2, ZFTA, NCAM1, IGSF3, AGRN, MAP4K4, SMOC1, CHD3, NPAS3, GTF2I, DDX17, MTSS1, SIPA1L2, MAZ,
PLXNB1, LRP4, SCRT2, SCRIB, GPC1, DOT1L, PRRC2B, NCAN, SATB2, RASSF2, SFPQ, MEGF10, NOTCH3, KIF1B, ZNF532, CEP170, ADAMTS10, RAI1, HMGCS1, BOC, MMP15, CRACD, AC004006.2, SLC22A23, BCAN,
ZBTB12, GRIK3, SPAG9, COL9A3, PLXNA4, CHD2, MYO9B, DBN1, SEMA6C, CRMP1, ACIN1, PTPRZ1, SPEN, GPC2, SDK1, CSPG5, MSI2, FZD8, SEPTIN3, ADGRG1, ANO8, DOK5, NUMA1, DLG5, PEG10,
EEF2, POU3F2, TMEM178B, HCFC1, SRRM2, ZNF704, TBC1D16, SH3PXD2B, RGMB, SMARCC2, HNRNPU, TRIB2, STRN4, FSCN1, TOP2B, PLPPR3, CHRDL1, DMPK, SOX5, IGLON5, ITGA7, PBX1, ISLR2, MPPED2, STOX2,
CYTH2, TRIM24, ILF3, SREBF2, ZNF853, PHF2, FAT1, SOX21, LRRC4B, NSD2, TRIO, SETBP1, NEK6, KIAA1549, SH3BP2, MEX3A, MEIS2, SOX1, RPL39P3, ZEB2, SYNE2, PREX1, PTCH1, PRRC2A, WDR82,
ZNF664, GRIK5, KAT6A, CHST10, SGSM2, SP8, RP3-403A15.5, TRRAP, GRIP2, TNC, TET3, ROBO2, ATAT1, BHLHE22, FRMD4A, H1-10, ARHGAP35, TMTC2, ARVCF, GAREM2, PHLPP1, VCAN, C1QL4, ARHGAP21, SPATA13,
YLPM1, TCF4, DTX4, FGFR3, CDC42EP4, SPIRE1, WASH5P, IFT140, CNGA3, LIFR, LIPG, EBF4, SOX8, ACBD3, CREBBP, FAM171A2, PLXNA2, NLGN2, CELSR3, RGS12, CHST3, MVB12B, CREB5, GIGYF1, CREBZF,
ZNF609, KIDINS220, GABRQ, PEA15, BAHCC1, ZSWIM8, GPRIN1, ST8SIA2, PAXBP1, FOXK1, CRB2, SOBP, EDNRB, HES5, EPHA5, ARL10, DPYSL4, FNBP1L, NEUROG2, KAT6B, CDK5R1, SMCHD1, RP1-161N10.1, SLC35E2B, PCDHGC3,
ACKR3, CACNG5, HNRNPK, EFNB2, H2BC3, CNR1, ZCCHC14, MEGF8, DLL1, ABAT, SH3RF3, EIF4G2, ARX, ROBO3, GRIN2D, SELENON, CAMSAP1, MTCL2, CSNK1E, FYN, SP9, GTPBP1, LTBP4, RTL6, MOXD1,
MATCAP1, CELF3, CADM4, TMEM132A, U2AF2, ADAMTS7, ABL1, PANK3, PIK3C2B, TBC1D14, RERE, SYNGAP1, CLIP2, HNRNPUL1, SEPTIN9, OLFM2, NNAT, UBTF, ANKRD13B, AGPAT4, CCAR2, ZNF316, ANKFY1, TTC3, CCNL2
